Organism: Homo sapiens
Source: GenCC gene-disease validity submissions

Genes (1):
- SYCE1 (synaptonemal complex central element protein 1): strong (autosomal recessive, Labcorp Genetics (formerly Invitae)) PMID:9247432 PMID:21637789; strong (autosomal recessive, PanelApp Australia) PMID:25062452 PMID:31916078

Disease: premature ovarian failure 12
Identifier: MONDO:0014844
